arylsulfatase activity
Macaca mulatta, Gene Ontology annotations

Catalysis of the reaction: a phenol sulfate + H2O = a phenol + sulfate.

Identifier: GO:0004065
Synonyms: arylsulphatase activity
Parent terms: is a sulfuric ester hydrolase activity
Aspect: molecular function
Evidence codes: IBA biological aspect of ancestor; IEA electronic annotation; ISS sequence or structural similarity

Genes annotated directly (5):
- ARSK (arylsulfatase family member K): enables, IBA; IEA
- ARSL (arylsulfatase L): enables, IEA; IBA
- ARSG (arylsulfatase G): enables, IBA; IEA
- SULF1 (sulfatase 1): enables, IEA; ISS
- ARSF (arylsulfatase F): enables, IBA; IEA

Genes annotated directly: enables, IBA (5):
APRT ARSA ARSH STS ARSD

Genes annotated directly: enables, IEA (4):
- ARSB (arylsulfatase B)
- ARSI (arylsulfatase family member I)
- ARSJ (arylsulfatase family member J)
- SULF2 (sulfatase 2)
